Disease: Oligospermia
Species: Homo sapiens
Database: DisGeNET, all sources
UMLS: C0028960
Class: Disease or Syndrome

Score 0.3 or more (12):
- NR0B1 (nuclear receptor subfamily 0 group B member 1)
- FSHB (follicle stimulating hormone subunit beta)
- NOS3 (nitric oxide synthase 3)
- PIWIL4 (piwi like RNA-mediated gene silencing 4)
- PIWIL3 (piwi like RNA-mediated gene silencing 3)
- CGA (glycoprotein hormones, alpha polypeptide)
- ESR1 (estrogen receptor 1)
- CDC14A (cell division cycle 14A)
- DICER1 (dicer 1, ribonuclease III)
- BSCL2 (BSCL2 lipid droplet biogenesis associated, seipin)
- TPCN1 (two pore segment channel 1)
- BRWD1 (bromodomain and WD repeat domain containing 1)

Score 0.1 to 0.3 (26):
- CFTR (CF transmembrane conductance regulator)
- DAZ1 (deleted in azoospermia 1)
- SPATA20 (spermatogenesis associated 20)
- DDX3Y (DEAD-box helicase 3 Y-linked)
- USP9Y (ubiquitin specific peptidase 9 Y-linked)
- DAZ2 (deleted in azoospermia 2)
- RBMY1A1 (RNA binding motif protein Y-linked family 1 member A1)
- DAZ3 (deleted in azoospermia 3)
- DAZ4 (deleted in azoospermia 4)
- AZF1
- NR3C1 (nuclear receptor subfamily 3 group C member 1)
- HOXD13 (homeobox D13)
- LHCGR (luteinizing hormone/choriogonadotropin receptor)
- BRD2 (bromodomain containing 2)
- TSPY1 (testis specific protein Y-linked 1)
- CNBP (CCHC-type zinc finger nucleic acid binding protein)
- ADGRG2 (adhesion G protein-coupled receptor G2)
- POC1A (POC1 centriolar protein A)
- PMFBP1 (polyamine modulated factor 1 binding protein 1)
- ARMC2 (armadillo repeat containing 2)
- ANTXR1 (ANTXR cell adhesion molecule 1)
- CEP19 (centrosomal protein 19)
- CATSPER1 (cation channel sperm associated 1)
- CATSPER2 (cation channel sperm associated 2)
- SUN5 (Sad1 and UNC84 domain containing 5)
- STRC (stereocilin)

Score below 0.1, mostly text-mined (179):
MTHFR, AR, FSHR, GSTM1, PRM1, BOLL, DAZL, GSTT1, IGF2, MLH1, PRM2, CDY1, USP26, AGRP, FASLG, STS, CASP3, DNMT1, EGF, NR5A1, GSTP1, MEST, MSH5, PGAM1, POLG,
SOD1, TNF, CCNA1, ARTN, BPY2, SPO11, MLH3, DDX4, MEG3, MAEL, SEPTIN12, SLC10A6, BPY2B, BPY2C, PARP1, AMH, ANK2, ANXA5, APCS, FAS, BRCA1, BRCA2, DDR1, CDK2, CLU,
CREM, CSNK2A2, CYP2D6, CYP17A1, DMRT1, DMWD, DNMT3A, DNMT3B, EGR4, EPHX2, GNAS, GNRHR, HLA-A, HLA-B, HLA-C, HLA-DQA1, HLA-DQB1, HMOX1, IFNA1, IFNA13, IGF1, IL2, INSL3, KCNK3, KIT,
LCT, LDHC, SMAD4, MAGEB4, KITLG, ATXN3, ABCC1, MSH2, MTR, RNR2, OAT, CLDN11, OTSC1, PABPC3, PGR, ABCB1, PMS2, PRB3, SRGN, PRL, PRPS2, RPS6KA2, ATXN1, SEMG1, SOAT1,
SOD2, SOX5, SPINK2, SRD5A2, TP53, UBE2B, WNT3, XIST, XPC, ZNF214, ZNF215, DLK1, PROM1, SNURF, DIRAS3, SLC16A7, SLC22A6, REC8, KATNB1, CARM1, CTCF, GTF2A1L, RABL2B, SETX, TBC1D9,
UBR2, NCAPD3, PRPF31, PABPC1, HPGDS, DDX25, UHRF1, ANO1, PRMT6, SIRPG, HAUS7, PRDM9, AICDA, TTTY2, PERP, CASD1, MARCKSL1, WLS, IFT74, TET1, ESX1, TEX101, JAM3, HORMAD1, GOLGA2P2Y,
HSFY1, PYGO2, WDR20, CYP2R1, SLCO6A1, SIRPA, VPS13B, H2BW1, HSFY2, TDRD6, IZUMO1, TUSC1, NLRP14, STRA8, RBMY2DP, GSTK1, RBMY1D, GOLGA2P3Y, MIR139, MIR19B1, MIR210, MIR34C, FAM47C, CD24, MIR1260A,
HOTTIP, LINC01672, COMETT, H19-ICR
